Organism: Drosophila melanogaster
Source: FlyEnrichr library GO Biological Process GeneRIF Predicted zscore
Set type: genes predicted for the term from their co-expression with genes already linked to it

Genes (50):
ACC, Acsl, Alas, Amph, anchor, bdl, Cds, comt, cry, Csas, Desat1, Dif, dlg1, drpr, dsx, eas, Gba1b, gzl, Hs3st-A, if, Iris, Irk2, IscU, List, Lpin,
LpR1, ltl, modSP, mxt, nec, Nep3, Nep4, ninaB, nSyb, Pde6, PGRP-LC, PKD, Pur-alpha, repo, Shal, SPE, stmA, Syn, tau, Tps1, tsl, unc-104, wit, wkd, wrapper

Gene list: cellular response to desiccation (GO:0071465)
